Organism: Xenopus tropicalis
Source: Gene Ontology annotations
Aspect: cellular component
Evidence codes: IBA biological aspect of ancestor; IEA electronic annotation

Genes annotated directly (2):
- lmod2 (leiomodin 2): located in, IEA | colocalizes with, IBA
- lmod3 (leiomodin 3): located in, IEA | is active in, IBA

Genes annotated directly: located in, IEA (5):
- lrrc39 (leucine rich repeat containing 39)
- nbr1 (neighbor of BRCA1 gene 1)
- obscn (obscurin, cytoskeletal calmodulin and titin-interacting RhoGEF)
- sptbn1 (spectrin, beta, non-erythrocytic 1)
- ttn (titin)

Genes annotated directly: is active in, IBA (10):
klhl41 mybpc1 mybpc2 mybpc3 mybph myom1 myom2 myom3 smpx XB5889096

GO term: M band
The midline of aligned thick filaments in a sarcomere; location of specific proteins that link thick filaments. Depending on muscle type the M band consists of different numbers of M lines.
Identifier: GO:0031430
Synonyms: M disc; mesophragma
Parent terms: is a cellular anatomical structure; part of A band
